Disease: anterior uveitis
Species: Drosophila melanogaster
Database: Alliance of Genome Resources disease annotations
Description: Inflammation of the anterior uvea comprising the iris, angle structures, and the ciliary body. Manifestations of this disorder include ciliary injection, exudation into the anterior chamber, iris changes, and adhesions between the iris and lens (posterior synechiae). Intraocular pressure may be increased or reduced.
Identifier: DOID:1407
Parent terms: is a panuveitis
Child terms with annotated genes: Behcet's disease (40)
Evidence codes: IEA electronic annotation

Associated genes (22):
- Akr1B (Aldo-keto reductase 1B): implicated via orthology, IEA based on Akr1b1 (Rno)
- CG34355 (uncharacterized protein): implicated via orthology, IEA based on THBD (Hsa)
- knk (knickkopf): implicated via orthology, IEA based on THBD (Hsa)
- nec (necrotic): marker via orthology, IEA based on Serpinf1 (Rno)
- Nos (Nitric oxide synthase): marker via orthology, IEA based on Nos2 (Rno)
- Spn27A (Serpin 27A): marker via orthology, IEA based on Serpinf1 (Rno)
- Spn28B (Serpin 28B): marker via orthology, IEA based on Serpinf1 (Rno)
- Spn28Da (Serpin 28Da): marker via orthology, IEA based on Serpinf1 (Rno)
- Spn28F (Serpin 28F): marker via orthology, IEA based on Serpinf1 (Rno)
- Spn31A (Serpin 31A): marker via orthology, IEA based on Serpinf1 (Rno)
- Spn38F (Serpin 38F): marker via orthology, IEA based on Serpinf1 (Rno)
- Spn42Dc (Serpin 42Dc): marker via orthology, IEA based on Serpinf1 (Rno)
- Spn42Dd (Serpin 42Dd): marker via orthology, IEA based on Serpinf1 (Rno)
- Spn43Aa (Serpin 43Aa): marker via orthology, IEA based on Serpinf1 (Rno)
- Spn47C (Serpin 47C): marker via orthology, IEA based on Serpinf1 (Rno)
- Spn53F (Serpin 53F): marker via orthology, IEA based on Serpinf1 (Rno)
- Spn55B (Serpin 55B): marker via orthology, IEA based on Serpinf1 (Rno)
- Spn88Ea (Serpin 88Ea): marker via orthology, IEA based on Serpinf1 (Rno)
- Spn88Eb (Serpin 88Eb): marker via orthology, IEA based on Serpinf1 (Rno)
- Tehao (tehao): implicated via orthology, IEA based on TLR2 (Hsa), TLR4 (Hsa)
- Tl (Toll): implicated via orthology, IEA based on TLR2 (Hsa), TLR4 (Hsa)
- Toll-9 (Toll-9): implicated via orthology, IEA based on TLR2 (Hsa)

Further genes annotated to more specific terms (36):
spok, CG8563, CG8560, Spn28Dc, Ance-2, Ance, CG2915, Ho, spo, Ance-4, CG8539, CG8562, scb, Mdr50, CatB, CG17633, LBR, CG18417, Ance-5, Sod3, Sod1, ItgaPS4, Mdr49, Mdr65, CG42264,
key, Ance-3, CG4017, Mvl, CG32379, CG10226, Hr96, Acer, CG4408, Cat, CG3108
